# delta DNA polymerase complex

Organism: Nakaseomyces glabratus CBS 138
Source: Gene Ontology annotations
Aspect: cellular component
Evidence codes: IEA electronic annotation

A multimeric DNA polymerase enzyme complex which differs in composition amongst species; in humans it is a heterotetramer of four subunits of approximately 125, 50, 68 and 12kDa, while in S. cerevisiae, it has three different subunits which form a heterotrimer, and the active enzyme is a dimer of this heterotrimer. Functions in DNA replication, mismatch repair and excision repair.

Genes annotated directly (2):
- CAGL0B03707g: part of, IEA
- CAGL0L07348g: part of, IEA

Identifier: GO:0043625
Synonyms: delta-DNA polymerase complex
Parent terms: is a DNA polymerase complex; is a nuclear protein-containing complex; part of nuclear replisome
